Organism: Mus musculus
Source: miEAA, NPInter mature

microRNAs (4):
mmu-miR-34c-3p mmu-miR-687 mmu-miR-34b-3p mmu-miR-381-3p

microRNA set: Fgfr1op2
